Oxalate Transmembrane Transporter Activity (GO:0019531)
Homo sapiens, Enrichr library GO Molecular Function 2026

Set type: genes annotated to a Gene Ontology molecular function
Resource: http://www.geneontology.org/

Genes (9):
SLC26A1, SLC26A2, SLC26A3, SLC26A4, SLC26A5, SLC26A6, SLC26A7, SLC26A8, SLC26A9
